Relations of Homo sapiens MTRES1 in curated interaction databases, through Pathway Commons

MTRES1 interacts with AARS2 (BioGRID) [PMID 32877691]; ABCB7 (BioGRID) [PMID 32877691]; ACAD9 (BioGRID) [PMID 32877691]; ACADM (BioGRID) [PMID 32877691]; ACADVL (BioGRID) [PMID 32877691]; ACAT1 (BioGRID) [PMID 32877691]; ACOT1 (BioGRID) [PMID 32877691]; ACOT2 (BioGRID) [PMID 32877691]; AFG3L2 (BioGRID) [PMID 32877691]; AK4 (BioGRID) [PMID 32877691]; ALAS1 (BioGRID) [PMID 32877691]; ALDH2 (BioGRID) [PMID 32877691]; ALDH4A1 (BioGRID) [PMID 32877691]; ALYREF (BioGRID) [PMID 32877691]; ANGEL2 (BioGRID) [PMID 32877691]; APP (BioGRID) [PMID 21832049]; ATAD3A (BioGRID) [PMID 32877691]; ATP5F1B (BioGRID) [PMID 32877691]; ATP5F1D (BioGRID) [PMID 32877691]; ATP5F1E (BioGRID) [PMID 27499296]; ATP5IF1 (BioGRID) [PMID 32877691]; ATP5MF-PTCD1 (BioGRID) [PMID 32877691]; ATP5PB (BioGRID) [PMID 32877691]; ATP5PD (BioGRID) [PMID 32877691]; ATP5PF (BioGRID) [PMID 32877691].
MTRES1 interacts with ATP5PO (BioGRID) [PMID 27499296, 32877691]; ATPAF1 (BioGRID) [PMID 32877691]; BCS1L (BioGRID) [PMID 32877691]; C1QBP (BioGRID) [PMID 27499296, 32877691]; C8orf82 (BioGRID) [PMID 32877691]; CARS2 (BioGRID) [PMID 32877691]; CDK5RAP1 (BioGRID) [PMID 32877691]; CFTR (IntAct) [PMID 35156780]; CLPP (BioGRID) [PMID 32628020, 32877691]; CLPX (BioGRID) [PMID 32877691]; COPS5 (IntAct/BioGRID) [PMID 21988832]; COX4I1 (BioGRID) [PMID 32877691]; COX8A (BioGRID) [PMID 34079125]; CPNE7 (IntAct/BioGRID) [PMID 28514442, 33961781]; CS (BioGRID) [PMID 32877691, 34079125]; DAP3 (BioGRID) [PMID 32877691]; DBT (BioGRID) [PMID 32877691]; DDX54 (BioGRID) [PMID 32877691]; DHTKD1 (BioGRID) [PMID 32877691]; DHX30 (BioGRID) [PMID 32877691]; DLAT (BioGRID) [PMID 32877691]; DLST (BioGRID) [PMID 32877691]; EARS2 (BioGRID) [PMID 32877691]; ECH1 (BioGRID) [PMID 27499296, 32877691]; ECHS1 (BioGRID) [PMID 32877691].
MTRES1 interacts with ECI2 (BioGRID) [PMID 32877691]; ECSIT (BioGRID) [PMID 32877691]; ELAC2 (BioGRID) [PMID 32877691]; ERAL1 (BioGRID) [PMID 32877691]; ETFA (BioGRID) [PMID 32877691]; ETFB (BioGRID) [PMID 32877691]; FASTKD2 (BioGRID) [PMID 32877691]; FASTKD5 (BioGRID) [PMID 32877691]; FECH (BioGRID) [PMID 32877691]; FLAD1 (BioGRID) [PMID 32877691]; FMC1 (BioGRID) [PMID 32877691]; GADD45GIP1 (BioGRID) [PMID 32877691]; GARS1 (BioGRID) [PMID 32877691]; GATB (BioGRID) [PMID 32877691]; GATC (BioGRID) [PMID 32877691]; GFM1 (BioGRID) [PMID 32877691]; GLS (BioGRID) [PMID 32877691]; GLUD1 (BioGRID) [PMID 32877691]; GRPEL1 (BioGRID) [PMID 32877691]; GRSF1 (BioGRID) [PMID 32877691]; GTPBP10 (BioGRID) [PMID 32877691]; GTPBP3 (BioGRID) [PMID 32877691]; GTPBP6 (BioGRID) [PMID 32877691]; GUF1 (BioGRID) [PMID 32877691]; HADH (BioGRID) [PMID 32877691].
MTRES1 interacts with HADHA (BioGRID) [PMID 32877691]; HARS2 (BioGRID) [PMID 32877691]; HINT2 (BioGRID) [PMID 32877691]; HNRNPA3 (BioGRID) [PMID 32877691]; HNRNPAB (BioGRID) [PMID 32877691]; HNRNPDL (BioGRID) [PMID 32877691]; HNRNPL (BioGRID) [PMID 32877691]; HNRNPR (BioGRID) [PMID 32877691]; HSD17B10 (BioGRID) [PMID 32877691]; HSDL2 (BioGRID) [PMID 32877691]; HSPE1 (BioGRID) [PMID 32877691]; IARS2 (BioGRID) [PMID 32877691]; IBA57 (BioGRID) [PMID 32877691]; IDH3A (BioGRID) [PMID 32877691]; KBTBD7 (BioGRID) [PMID 32877691]; KGD4 (BioGRID) [PMID 32877691]; LARS2 (BioGRID) [PMID 32877691]; LETM1 (BioGRID) [PMID 32877691]; LRPPRC (BioGRID) [PMID 32877691]; LUC7L (BioGRID) [PMID 32877691]; LUC7L2 (BioGRID) [PMID 32877691]; LYPLAL1 (BioGRID) [PMID 32877691]; LYRM4 (BioGRID) [PMID 32877691]; MDH2 (BioGRID) [PMID 32877691]; METTL15 (BioGRID) [PMID 32877691].
MTRES1 interacts with MGME1 (BioGRID) [PMID 32877691]; MMAB (BioGRID) [PMID 32877691]; MRM3 (BioGRID) [PMID 32877691]; MRPL1 (BioGRID) [PMID 27499296, 32877691]; MRPL10 (BioGRID) [PMID 32877691]; MRPL12 (BioGRID) [PMID 32877691]; MRPL13 (BioGRID) [PMID 27499296, 32877691]; MRPL14 (BioGRID) [PMID 27499296, 32877691]; MRPL15 (BioGRID) [PMID 32877691]; MRPL16 (BioGRID) [PMID 27499296, 32877691]; MRPL17 (BioGRID) [PMID 32877691]; MRPL18 (BioGRID) [PMID 32877691]; MRPL19 (BioGRID) [PMID 32877691]; MRPL2 (BioGRID) [PMID 27499296, 32877691]; MRPL20 (BioGRID) [PMID 32877691]; MRPL21 (BioGRID) [PMID 27499296, 32877691]; MRPL22 (BioGRID) [PMID 27499296, 32877691]; MRPL23 (BioGRID) [PMID 32877691]; MRPL24 (BioGRID) [PMID 32877691]; MRPL27 (BioGRID) [PMID 32877691]; MRPL28 (BioGRID) [PMID 32877691]; MRPL3 (BioGRID) [PMID 32877691]; MRPL30 (BioGRID) [PMID 32877691]; MRPL32 (BioGRID) [PMID 27499296, 32877691]; MRPL33 (BioGRID) [PMID 27499296, 32877691].
MTRES1 interacts with MRPL34 (BioGRID) [PMID 32877691]; MRPL35 (BioGRID) [PMID 27499296, 32877691]; MRPL37 (BioGRID) [PMID 32877691]; MRPL38 (BioGRID) [PMID 32877691]; MRPL39 (BioGRID) [PMID 32877691]; MRPL4 (BioGRID) [PMID 32877691]; MRPL40 (BioGRID) [PMID 27499296, 32877691]; MRPL41 (BioGRID) [PMID 32877691]; MRPL42 (BioGRID) [PMID 32877691]; MRPL43 (BioGRID) [PMID 32877691]; MRPL44 (BioGRID) [PMID 32877691]; MRPL45 (BioGRID) [PMID 32877691]; MRPL46 (BioGRID) [PMID 27499296, 32877691]; MRPL47 (BioGRID) [PMID 32877691]; MRPL48 (BioGRID) [PMID 32877691]; MRPL49 (BioGRID) [PMID 32877691]; MRPL50 (BioGRID) [PMID 32877691]; MRPL51 (BioGRID) [PMID 32877691]; MRPL52 (BioGRID) [PMID 32877691]; MRPL53 (BioGRID) [PMID 27499296, 32877691]; MRPL55 (BioGRID) [PMID 32877691]; MRPL57 (BioGRID) [PMID 32877691]; MRPL58 (IntAct/BioGRID) [PMID 20186120, 32877691]; MRPL9 (BioGRID) [PMID 27499296, 32877691]; MRPS10 (BioGRID) [PMID 32877691].
MTRES1 interacts with MRPS11 (BioGRID) [PMID 32877691]; MRPS14 (BioGRID) [PMID 32877691]; MRPS15 (BioGRID) [PMID 32877691]; MRPS16 (BioGRID) [PMID 32877691]; MRPS17 (BioGRID) [PMID 32877691]; MRPS18A (BioGRID) [PMID 32877691]; MRPS18B (BioGRID) [PMID 32877691]; MRPS18C (BioGRID) [PMID 32877691]; MRPS2 (BioGRID) [PMID 32877691]; MRPS22 (BioGRID) [PMID 32877691]; MRPS23 (BioGRID) [PMID 32877691]; MRPS24 (BioGRID) [PMID 32877691]; MRPS25 (BioGRID) [PMID 32877691]; MRPS26 (BioGRID) [PMID 32877691]; MRPS27 (BioGRID) [PMID 32877691]; MRPS28 (BioGRID) [PMID 32877691]; MRPS30 (BioGRID) [PMID 32877691]; MRPS31 (BioGRID) [PMID 32877691]; MRPS33 (BioGRID) [PMID 32877691]; MRPS34 (BioGRID) [PMID 32877691]; MRPS35 (BioGRID) [PMID 32877691]; MRPS5 (BioGRID) [PMID 32877691]; MRPS6 (BioGRID) [PMID 32877691]; MRPS7 (BioGRID) [PMID 32877691]; MRPS9 (BioGRID) [PMID 32877691].
MTRES1 interacts with MTERF3 (BioGRID) [PMID 32877691]; MTG1 (BioGRID) [PMID 32877691]; MTHFD1L (BioGRID) [PMID 32877691]; MTHFD2 (BioGRID) [PMID 32877691]; MTIF2 (BioGRID) [PMID 32877691]; MTNAP1 (BioGRID) [PMID 32877691]; MTPAP (BioGRID) [PMID 32877691]; MTRF1L (BioGRID) [PMID 32877691]; MTRFR (BioGRID) [PMID 32877691]; NDUFA12 (BioGRID) [PMID 32877691]; NDUFA2 (BioGRID) [PMID 32877691]; NDUFA5 (BioGRID) [PMID 32877691]; NDUFA6 (BioGRID) [PMID 32877691]; NDUFA7 (BioGRID) [PMID 32877691]; NDUFA9 (BioGRID) [PMID 32877691]; NDUFAB1 (BioGRID) [PMID 32877691]; NDUFAF1 (BioGRID) [PMID 32877691]; NDUFAF2 (BioGRID) [PMID 32877691]; NDUFAF3 (BioGRID) [PMID 32877691]; NDUFAF4 (BioGRID) [PMID 32877691]; NDUFAF5 (BioGRID) [PMID 32877691]; NDUFS1 (BioGRID) [PMID 32877691]; NDUFS2 (BioGRID) [PMID 32877691]; NDUFS3 (BioGRID) [PMID 32877691]; NDUFS4 (BioGRID) [PMID 32877691].
MTRES1 interacts with NDUFS6 (BioGRID) [PMID 32877691]; NDUFS7 (BioGRID) [PMID 32877691]; NDUFS8 (BioGRID) [PMID 32877691]; NDUFV1 (BioGRID) [PMID 27499296, 32877691]; NDUFV2 (BioGRID) [PMID 32877691]; NDUFV3 (BioGRID) [PMID 32877691]; NFS1 (BioGRID) [PMID 32877691]; NGRN (BioGRID) [PMID 32877691]; NIPSNAP1 (BioGRID) [PMID 32877691]; NME4 (BioGRID) [PMID 32877691]; NNT (BioGRID) [PMID 32877691]; NOA1 (BioGRID) [PMID 32877691]; NRDC (BioGRID) [PMID 27499296]; NT5DC2 (BioGRID) [PMID 32877691]; NUBPL (BioGRID) [PMID 32877691]; OGDH (BioGRID) [PMID 32877691]; OXA1L (BioGRID) [PMID 32877691]; OXCT1 (BioGRID) [PMID 32877691]; PAM16 (BioGRID) [PMID 32877691]; PDE12 (BioGRID) [PMID 32877691]; PDHA1 (BioGRID) [PMID 32877691]; PDHB (BioGRID) [PMID 32877691]; PDHX (BioGRID) [PMID 32877691]; PDK1 (BioGRID) [PMID 32877691]; PDK3 (BioGRID) [PMID 32877691].
MTRES1 interacts with PDPR (BioGRID) [PMID 32877691]; PHB1 (BioGRID) [PMID 32877691]; PHB2 (BioGRID) [PMID 32877691]; PMPCA (BioGRID) [PMID 27499296, 32877691]; PNPLA8 (BioGRID) [PMID 32877691]; PNPT1 (BioGRID) [PMID 32877691]; POLDIP2 (BioGRID) [PMID 27499296, 32877691]; POLG (BioGRID) [PMID 32877691]; POLRMT (BioGRID) [PMID 32877691]; PPA2 (BioGRID) [PMID 32877691]; PPIF (BioGRID) [PMID 32877691]; PRDX3 (BioGRID) [PMID 32877691]; PREPL (BioGRID) [PMID 32877691]; PRORP (BioGRID) [PMID 32877691]; PTCD3 (BioGRID) [PMID 32877691]; PUS1 (BioGRID) [PMID 32877691]; PYCR1 (BioGRID) [PMID 32877691]; PYCR2 (BioGRID) [PMID 32877691]; QRSL1 (BioGRID) [PMID 32877691]; RBMX (BioGRID) [PMID 32877691]; RCC1L (BioGRID) [PMID 27499296, 32877691]; RPS27A (BioGRID) [PMID 32877691]; RPUSD4 (BioGRID) [PMID 32877691]; RTN4IP1 (BioGRID) [PMID 32877691]; SDHA (BioGRID) [PMID 32877691].
MTRES1 interacts with SDHAF3 (BioGRID) [PMID 32877691]; SDHB (BioGRID) [PMID 32877691]; SHMT2 (BioGRID) [PMID 32877691]; SLC2A1 (BioGRID) [PMID 32877691]; SLC30A9 (BioGRID) [PMID 27499296, 32877691]; SLIRP (BioGRID) [PMID 32877691]; STOML2 (BioGRID) [PMID 32877691]; STRAP (IntAct/HPRD) [PMID 16169070]; SUCLA2 (BioGRID) [PMID 32877691]; SUPV3L1 (BioGRID) [PMID 32877691]; SYNCRIP (BioGRID) [PMID 32877691]; TACO1 (BioGRID) [PMID 32877691]; TARS2 (BioGRID) [PMID 32877691]; TEFM (BioGRID) [PMID 32877691]; TFAM (BioGRID) [PMID 32877691]; THEM4 (BioGRID) [PMID 32877691]; THG1L (BioGRID) [PMID 32877691]; THNSL1 (BioGRID) [PMID 32877691]; TIMM44 (BioGRID) [PMID 32877691]; TRA2B (BioGRID) [PMID 32877691]; TRMT10C (BioGRID) [PMID 32877691]; TRMT5 (BioGRID) [PMID 32877691]; TRMT61B (BioGRID) [PMID 32877691]; TRUB2 (BioGRID) [PMID 32877691]; TSFM (BioGRID) [PMID 32877691].
MTRES1 interacts with TWNK (BioGRID) [PMID 32877691]; UQCC1 (BioGRID) [PMID 32877691]; VARS2 (BioGRID) [PMID 32877691]; VWA8 (BioGRID) [PMID 32877691]; WARS2 (BioGRID) [PMID 32877691]; ZRANB1 (BioGRID) [PMID 35944360]; ZZEF1 (BioGRID) [PMID 32877691].